Organism: Homo sapiens
Source: Harmonizome
Gene-disease associations sourced from curated repositories, GWAS catalogues, animal models and the scientific literature

CHN1 (Brown Tendon Sheath Syndrome)
CYP19A1 (Autoimmune Hemophilia)
ABCA3, SFTPC, SMUG1 (Chronic Interstitial Lung Disease)
ADA2, IFNA1, IFNA13, STING1 (Sting-Associated Vasculopathy With Onset In Infancy)
CD36, G6PD, HBB, MAPKAPK3, SLC4A1 (Malaria, Susceptibility To (Finding))
ATOH7, COL2A1, FZD4, NDP, NEUROD1 (Retinal Nonattachment, Nonsyndromic Congenital)
CD82, CXCR4, NDRG1, PTEN (Secondary Malignant Neoplasm Of Prostate)
FLNC (Filaminopathy, Autosomal Dominant)
GNAQ (Congenital Macrocheilia)
FOXO4, GSR (Other Alcohol-Induced Mental Disorders)
HGF (Peripheral Arteriosclerosis)
HEXB (Sandhoff Disease, Chronic)
MYH3 (Multiple Pterygium Syndrome, Autosomal Dominant)
BHLHA9, DLX5, DLX6 (Split-Hand-Foot Malformation With Sensorineural Hearing Loss)
PAX3 (Craniofacial Deafness Hand Syndrome)
COL6A3 (Congenital Hereditary Muscular Dystrophy)
AHI1, NCKIPSD (Cervical Atypism)
DMD, SGCA (Cerebral Seizure)
BCOR, NF1, TCF21, WT1 (Childhood Kidney Neoplasm)
ARSA, ATN1, FXN, HTT, PRKAR1B, TPP1 (Hereditary Neurodegenerative Disorder)
AVP (Partial Diabetes Insipidus)
HBB (Dominant Thalassemia)
BTK (Chronic Nasal Congestion)
CYP2C9, GAL, LGALS1, SYMPK, TRPV1, UGT1A6 (Upper Gastrointestinal Symptoms)
CACNG5, MYCN (Adult Spinal Cord Ependymoma)
ATP1A4, HSD17B6, NDUFS1, TXNRD1, UQCRC2 (Non-Seminoma Testicular Cancer)
SAT1 (Adiposis Dolorosa; OMIM mapping confirmed by DO. [SN]. (Human Disease Ontology, DOID_3928))
CCM2, KRIT1, PAK4, PDCD10 (Cerebral Cavernous Malformations 2)
CDH17, CDX2 (Metastatic Gastrointestinal Adenocarcinoma)
BMPR1A (Polyposis Syndrome, Hereditary Mixed, 2)

Collection: DisGeNET Gene-Disease Associations
